# Lung_Li07_10genes_SSRP1

Organism: Homo sapiens
Source: GeneSigDB
Tissue: Lung
Study organism: Human
Platform: Custom cDNA Array
Source paper: PMID 17209051, Table21

Table 2. Top 5 genes whose transcript levels were up- or down-regulated in the SSRP1 siRNA samples, as identified in supplemental Fig. S1C

Genes (7):
- AP1G1 (adaptor related protein complex 1 subunit gamma 1)
- ID2 (inhibitor of DNA binding 2)
- EGR1 (early growth response 1)
- KRT8 (keratin 8)
- DUSP5 (dual specificity phosphatase 5)
- PLAU (plasminogen activator, urokinase)
- KANK4 (KN motif and ankyrin repeat domains 4)
